Organism: Homo sapiens
Source: ChEA3 tissue library, cervix
Content: genes co-expressed with the factor in samples of this tissue

Co-expressed genes (300):
SLC22A5, TRIM66, NSUN5P1, TBC1D8, KIAA0319L, NEK9, WDR19, CCNL2, SUGP2, UBE2G2, RECQL5, AHSA2P, AC012358.4, ERCC3, VPS4A, NR2C2, PNPLA5, TMEM44, CAMKK1, STK36, SLC7A6, PAN2, TMCO6, TSSK4, VPS33B,
SPACA3, GOLGA2P5, DELE1, DDX39B, ZNF621, SIAH3, ACAD9, ATRIP, GLT8D1, SLC2A11, XPO5, APBB3, DCAF8, ARGFXP2, WASH5P, DPH7, FAM156A, PDE10A, CPS1, POLL, ZKSCAN8, UPF3A, HSPA8P19, RAD54L, CELF1,
ZNF496, CDK5RAP3, PRKDC, COG1, WASH2P, FAM219B, CAD, BBS1, NISCH, GOLGA8B, MRPS25, TOP3A, CUL7, POLG, MAP3K12, MSH5, PARP6, ZSCAN9, ARFGAP2, LRRC41, MAST2, SLC38A1, RBM15, CDRT4, MSI2,
C16orf82, AOC2, ASXL1, MMS19, SNRNP200, PHB1P9, SCO1, IFT140, UBR4, EME1, PIGG, NHS, ENOSF1, SRD5A1, RFT1, TP53BP1, NAT9, GCN1, FNBP4, CES3, PRDM15, XBP1P1, NUDT13, ZNF507, NUP160,
PIGO, VEGFA, RP11-486G15.1, WDR27, DDX17, RBM33, MZF1, MYO19, CLK3, UBE2V2P3, NPHP4, SLC35E2B, LY6G5B, RP11-203I2.2, NEU3, NUP210, UBE2V2P4, LBHD1, TUT4, GBA2, SETD5, EXOG, EFHC1, DRC2, SKIC2,
FBXO17, SLC22A23, TMEM63A, CH17-258A22.4, SRSF2, SLC25A29, DRG2, LRP8, TIGD1, CHD4, PPIP5K1, GP1BA, TRAF5, PTCD2, LIG3, RCCD1, LETMD1, PTCD3, ZFYVE27, KDM5D, SEC31B, RBM12B, RP11-493E3.1, HIF1AN, BOLA2P2,
KIAA1549, ADAMTS13, OTUD3, CREBZF, ANAPC5, CLPTM1L, RP5-1041C10.3, AC024560.3, URB2, UBE2FP3, HECTD4, RP11-64D22.1, WDR59, IGF1R, MSL1, OGA, RP3-415N12.1, METTL3, GOLGA8A, GGNBP1, KNTC1, MTCL1, LEMD2, ACACA, ACAD8,
BRD9, TAMM41, VAMP1, MOV10, NUP85, USP13, USP9YP4, MRI1, CSTL1, PDE8A, MAT2A, LARS2, DNAJB7, PRPF38B, YY2, MSTO1, NADSYN1, OBSCN, PRR3, CSGALNACT1, RPL31P52, TYSND1, AC013439.4, ZDBF2, SEMA6D,
DGKD, TCTN1, HMGXB3, CCDC57, PDP2, HUWE1, NAXD, WEE1, RTL10, NPEPPS, SALL4, CLDN20, SMYD4, CBX5, SCML1, LTO1, ANAPC1, SLC25A27, S100PBP, ERVFRD-1, IL17RB, ZNF445, MLLT6, OR7E162P, PPRC1,
DNHD1, VPS13D, IFT172, ALDH1L2, MBTD1, TRMU, TPCN1, ZBED6, HERC2P2, TICRR, TRIM27, ZNF740, ARFIP2, MON2, MARCHF6, STRADA, RP1-315G1.1, TLL1, GCDH, COG8, RP11-619A10.1, TUBB4BP2, ACADVL, SPG11, RP13-638C3.6,
ALG10B, ZNF696, ZBTB37, ZNF852, ACAD11, GTPBP2, GOLGA6L9, LOXL3, AC024937.6, FAN1, ZZEF1, RP11-29O13.1, TTLL3, TRAPPC3L, TEAD1, PMS2P3, WDR55, DHRS11, MBTPS2, FANCI, PRMT1P1, TUBGCP4, RP11-677M14.6, ZNF767P, TRIM11,
HCN3, NFATC2IP, POLR2J2, ACCS, LUC7L, CNTROB, PABPC1L, RSAD1, SLC4A7, CDCA3, SPIN3, CTD-2353N24.1, DDX11, MAN2A2, PPM1L, SZT2, DPP8, SMIM18, TAS2R3, SRSF10, CLTCL1, NFX1, RP11-829H16.5, ZNF7, SLC38A2

Transcription factor: VSX1 (visual system homeobox 1)
